Organism: Homo sapiens
Source: ENCORI (starBase), predicted sites supported by Argonaute CLIP-seq

Targets (1764):
AAK1, AAMP, AARS2, ABAT, ABCA2, ABCD1, ABCD4, ABCF2, ABHD17C, ABHD2, ABHD4, ABL1, ABL2, ABLIM1, AC000093.1, AC004997.1, AC006064.6, AC011511.4, AC027796.3, AC046185.1, AC068946.2, AC073508.2, AC093884.1, AC106886.5, AC120057.2,
AC132217.2, AC244197.3, ACAD9, ACAP2, ACSF3, ACTG1, ACTR1A, ACTR3, ACVR2B, ADAM9, ADAMTS4, ADAMTSL1, ADAMTSL5, ADARB1, ADCY6, ADD1, ADGRG1, ADGRG6, ADGRL1, ADH5, ADIPOR2, ADM, ADM2, ADNP2, ADPGK,
ADRB1, AFAP1, AGAP1, AGFG2, AGO1, AIRIM, AKAP12, AKT1, AKT2, AKT3, AL031708.1, AL135905.2, AL139011.2, AL162417.1, ALDH7A1, ALPK3, ALPL, ALX4, AMBRA1, AMOTL1, AMOTL2, AMPD2, ANAPC16, ANKFY1, ANKRD13B,
ANKRD52, ANP32E, ANTXR1, ANXA11, ANXA6, AP001931.2, AP1B1, AP1M1, AP1S3, AP2B1, AP5S1, APAF1, APBB1, APC, APH1B, APLN, APLP2, APMAP, APOBEC3C, ARCN1, AREL1, ARFGEF2, ARHGAP1, ARHGAP17, ARHGAP18,
ARHGAP32, ARHGAP35, ARHGDIA, ARID5B, ARL10, ARMC1, ARMC8, ARPC4, ARPIN, ARPP19, ARRDC1, ASAP1, ASB6, ASTN2, ATF7IP, ATG13, ATG9A, ATL3, ATM, ATN1, ATP11A, ATP11B, ATP1B2, ATP2B1, ATP2B4,
ATP6AP1, ATP6V0A1, ATP6V0E2, ATP6V1A, ATP6V1C1, ATP8B2, ATPAF1, ATXN1, ATXN1L, ATXN2L, ATXN7L3, ATXN7L3B, AUP1, AXIN2, B4GALT1, B4GALT5, B4GAT1, BAHD1, BAP1, BAX, BAZ1B, BAZ2A, BAZ2B, BCAM, BCAS3,
BCL10, BCL7A, BCL9, BCL9L, BGN, BIN1, BIRC5, BLCAP, BLOC1S5-TXNDC5, BMF, BMP7, BNC2, BNIP3L, BPTF, BRD3, BRPF3, BRWD1, BSG, BST2, BTG2, BTN2A1, BTN3A1, BTRC, BZW1, C1orf198,
C1QTNF5, C1QTNF6, C1S, C2orf68, C6orf141, C6orf89, C9orf40, CA12, CAB39, CACNA1C, CACNA2D1, CAD, CALCOCO1, CALCOCO2, CALD1, CALM3, CALU, CAMK2A, CAND1, CANT1, CANX, CAPN1, CAPN5, CAPNS1, CAPRIN2,
CAPZA1, CAPZB, CARNMT1, CASP2, CASTOR1, CAV1, CAVIN1, CBFA2T2, CBFA2T3, CBL, CBX5, CBX6, CC2D1A, CCAR1, CCAR2, CCDC124, CCDC71, CCDC71L, CCDC93, CCDC9B, CCL22, CCM2, CCN2, CCNF, CCNG1,
CCNL1, CCNT1, CCNT2, CD248, CD276, CD2AP, CD44, CD59, CD63, CD99L2, CDC25A, CDC42BPA, CDC42BPB, CDC42EP1, CDC50A, CDCA4, CDCA7L, CDCA8, CDH1, CDH3, CDIPT, CDK2, CDK2AP2, CDK6, CDKN1A,
CDKN2AIP, CDR2L, CDS2, CDX2, CELF1, CELF5, CELSR2, CELSR3, CEND1, CENPB, CEP164, CEP170B, CEP350, CERS6, CFAP418, CFLAR, CHD1L, CHD3, CHD8, CHD9, CHERP, CHMP4B, CHP1, CHPF, CHST3,
CHTF8, CIB1, CISH, CITED4, CLCC1, CLCN3, CLCN5, CLCN7, CLDN11, CLDN12, CLDN4, CLEC17A, CLOCK, CLPB, CLPX, CLTA, CLU, CMTM1, CMTM4, CNIH2, CNKSR3, CNNM4, CNOT1, CNOT12, CNOT8,
CNR1, CNTNAP1, COG5, COL4A2, COL5A1, COL6A1, COL6A2, COPS7A, COPS7B, COQ7, COQ9, CORO1B, CORO1C, COX7C, CPEB2, CPEB3, CPEB4, CRAMP1, CRCP, CREB1, CREB5, CREBBP, CREBZF, CRIP2, CRKL,
CRTC3, CRY1, CRY2, CRYBG3, CS, CSK, CSNK1A1, CSNK2A1, CSRNP2, CSRP1, CSRP2, CSRP3, CTDNEP1, CTNND1, CTNND2, CTSB, CTSS, CTTN, CTTNBP2NL, CUL4A, CUL5, CXADR, CYB561A3, CYB5D1, CYB5R3,
CYC1, CYFIP2, CYLD, CYP26B1, CYTH3, DAB2, DAD1, DAG1, DAPK1, DAZAP1, DBN1, DCAF15, DCAF7, DCAF8, DCAKD, DCHS1, DCN, DCTD, DCTN4, DDHD2, DDX54, DDX6, DENND11, DENND1A, DENR,
DERPC, DES, DESI2, DFFA, DGKD, DGKH, DHCR24, DHCR7, DHRS7B, DIAPH1, DICER1, DLG1, DLG5, DLST, DMAC2, DMKN, DMWD, DNAJA3, DNAJB1, DNAJB6, DNAJC27, DNAJC5, DNM1L, DNM2, DOK3,
DOLPP1, DPF2, DPH1, DPYSL2, DPYSL3, DPYSL5, DSP, DTNA, DUS4L-BCAP29, DUSP18, DUSP3, DUSP7, DVL1, DVL3, DYNLRB1, DYRK2, E2F2, E2F3, E2F4, EAF1, EARS2, EBI3, ECE1, ECHS1, ECSCR,
EDC4, EDEM1, EDN2, EEIG1, EEIG2, EFCAB14, EFHD2, EFNB3, EHD1, EHD4, EHMT1, EIF1, EIF1AD, EIF2AK2, EIF3F, EIF3G, EIF4A1, EIF4B, EIF4G1, ELK4, ELN, ELOA, ELOF1, ELOVL5, ELOVL6,
EMC1, EMC10, EMC8, EME2, EMP1, EMP2, ENC1, ENO1, ENTPD6, ENTPD7, EP300, EPAS1, EPB41, EPB41L2, EPB41L4A, EPDR1, EPG5, EPN1, EPS15, ERBIN, ERC1, ERCC6L2, ERGIC3, ERO1A, ESAM,
ESPL1, ESYT1, ESYT2, ETF1, ETNK1, ETNK2, EVC, EVL, EXOC7, EXOC8, EXTL3, FAABTP, FAM120A, FAM168A, FAM168B, FAM193B, FAM199X, FAM204A, FAM222B, FAM53B, FAM53C, FASN, FBL, FBLIM1, FBN1,
FBRS, FBRSL1, FBXL12, FBXL18, FBXO21, FBXO28, FBXO31, FBXO32, FBXO45, FBXO46, FBXW11, FBXW2, FBXW7, FERMT2, FGF5, FGFBP3, FHIP1A, FHIP2A, FKBP11, FKBP4, FKBP5, FKBP9, FLII, FLNA, FLNC,
FMNL1, FN1, FN3KRP, FNBP1, FNBP1L, FOSL1, FOXD2, FOXF2, FOXJ3, FOXK1, FOXO1, FOXO3, FOXRED2, FRAT1, FSCN1, FTL, FTO, FXR2, FYCO1, FZD4, FZD6, G3BP2, G6PC3, G6PD, GABARAP,
GABPB2, GALC, GALNT17, GALNT4, GATAD2A, GATC, GATD1, GCOM1, GDF11, GFAP, GFOD1, GFPT1, GGA1, GINS4, GIPC1, GJC1, GLOD4, GLS, GLUD1, GM2A, GNA11, GNA12, GNAI2, GNB1, GNB4,
GNG7, GNL3L, GNPNAT1, GNS, GOLM1, GOLPH3, GOT2, GPAA1, GPATCH2L, GPATCH8, GPC1, GPCPD1, GPD1L, GPI, GPR132, GPR157, GPRC5A, GRAMD1A, GRB10, GRIA2, GRK2, GSK3A, GSR, GTF2A1, GTF3C1,
GTPBP1, GTPBP3, GTSE1, GUK1, H1-10, H2AX, H2AZ2, H6PD, HACD2, HAS3, HAUS2, HDAC10, HDAC7, HEATR1, HECTD4, HELZ, HIC2, HID1, HIF1AN, HIPK1, HIPK2, HLTF, HMGA2, HMGN1, HMOX1,
HNRNPUL1, HOXB2, HOXB3, HOXB6, HOXB7, HOXC10, HP1BP3, HRK, HS3ST3B1, HSDL1, HSP90AB1, HSPB7, HSPG2, HYOU1, IBA57, IDH3A, IDS, IFFO1, IFNAR1, IFT56, IGF1R, IGF2, IGF2BP1, IGF2BP3, IGF2R,
IGFBP3, IGFBP5, IGHMBP2, IGKC, IKZF2, IL17RD, IMPDH1, INCENP, INO80, INO80E, INPP5A, INPP5B, INS-IGF2, INSR, INTS15, INTS5, IPO13, IPO5, IQGAP1, IRAK1, IRF4, ISCA1, ISCA2, IST1, ITCH,
ITGA3, ITGA5, ITGA6, ITGB4, ITGB8, ITPRIP, ITPRIPL2, JADE1, JAM3, JCAD, JMJD1C, JMY, JUND, JUP, KAT6A, KAT8, KATNB1, KBTBD11, KBTBD2, KCNC4, KCNJ11, KCTD15, KCTD2, KDELR1, KDM2A,
KDM2B, KDM3B, KDM4B, KDSR, KIAA0040, KIAA1671, KIDINS220, KIF13A, KIF1A, KIF22, KIT, KLF12, KLF16, KLF3, KLF9, KMT2A, KMT2C, KMT5A, KPNA3, KPNA6, KREMEN1, KRT7, KRT80, L1CAM, L3MBTL2,
LAMP1, LAMTOR1, LAPTM4B, LARP1, LARP4B, LARP7, LARS2, LASP1, LATS1, LCOR, LCP1, LDB1, LDLR, LDLRAD3, LDOC1, LEMD2, LEPROTL1, LETMD1, LIG1, LIMD1, LIMD2, LIMK1, LIN28B, LIN54, LIN7C,
LINGO1, LMAN1, LMBR1, LMNA, LMNB2, LMO7, LMTK2, LMX1B, LNPK, LPCAT4, LPP, LRATD2, LRCH4, LRFN1, LRFN4, LRP1, LRRC47, LRRC7, LRRC8A, LSM4, LTBP2, LUC7L, LUC7L3, LUZP1, LY6E,
LYRM7, LYSMD1, LZTS2, LZTS3, M6PR, MACROH2A2, MAD2L1, MAGED1, MAML1, MAN1A1, MAN2A1, MANBAL, MAP1B, MAP2K7, MAP3K11, MAP3K21, MAP4, MAP4K4, MAP7D1, MAP9, MAPK1, MAPK14, MAPK8IP3, MAPKAP1, MARVELD1,
MARVELD2, MAT2A, MATCAP1, MAU2, MAVS, MAX, MAZ, MBD6, MBP, MCAM, MCC, MCL1, MDM2, MDM4, MED13L, MED15, MED20, MED24, MED29, MED9, MEF2D, MEPCE, MET, METTL16, METTL2B,
MEX3D, MFAP3, MFGE8, MFN2, MFRP, MGLL, MGST3, MIB1, MICAL2, MIDEAS, MIER2, MIER3, MIMS1, MINK1, MIS12, MKRN2, MLEC, MLF2, MLLT1, MLX, MMACHC, MMP14, MMP15, MMS22L, MNT,
MOB1A, MON1B, MORF4L1, MPC1, MPDU1, MPZL1, MPZL2, MPZL3, MRI1, MROH7-TTC4, MRPL19, MRPL20, MRPL30, MRPL35, MRPL37, MRPL4, MRPS16, MRPS25, MRPS26, MRPS27, MS4A7, MSI2, MSN, MSRB3, MTCL2,
MTHFD2, MTMR14, MTMR2, MTMR3, MTMR4, MTREX, MTUS1, MUL1, MVD, MXD4, MXRA7, MYD88, MYH10, MYH14, MYH9, MYL6, MYLIP, N4BP1, NABP1, NACC1, NACC2, NAT14, NAV1, NAV2, NBPF10,
NBPF14, NCBP2, NCEH1, NCOA4, NCR3LG1, NCS1, NDC1, NDEL1, NDOR1, NDRG3, NDST1, NDUFB2, NECTIN1, NECTIN2, NEMF, NETO2, NFAT5, NFATC4, NFIB, NFIC, NFKBIB, NHERF2, NHLRC2, NHSL3, NID1,
NIPAL3, NKIRAS2, NME3, NNAT, NOL9, NOP2, NOP56, NOTCH1, NOTCH3, NPC1, NPEPPS, NPLOC4, NPPA, NPTN, NPTX1, NPTXR, NPY1R, NQO1, NR1D2, NR2C2, NR4A1, NRGN, NRP1, NRSN2, NSD2,
NSD3, NSUN5, NT5E, NTM, NTSR1, NUAK2, NUCB1, NUCKS1, NUDT16, NUFIP2, NUMA1, NUMB, NUP153, NUP155, NUP205, NUP210, NUP214, NUP42, NUP62, NYNRIN, OAT, OGA, OGT, OMG, ONECUT2,
OPA1, ORMDL3, OSBP, OSBPL2, OSBPL5, OSBPL8, OTUD3, OVCA2, OXA1L, P2RY11, PABPC1L2B, PABPN1, PACS1, PACSIN2, PAFAH1B2, PAICS, PAIP2B, PAK1, PAK4, PALLD, PALM2AKAP2, PANK2, PANK3, PANX1, PAQR4,
PAQR8, PARD6G, PARM1, PBRM1, PCDHAC2, PCDHGA1, PCDHGA10, PCDHGA11, PCDHGA12, PCDHGA2, PCDHGA3, PCDHGA4, PCDHGA5, PCDHGA6, PCDHGA7, PCDHGA8, PCDHGA9, PCDHGB1, PCDHGB2, PCDHGB3, PCDHGB4, PCDHGB5, PCDHGB6, PCDHGB7, PCDHGC3,
PCDHGC4, PCDHGC5, PCGF2, PCGF3, PCK2, PCNX1, PCNX3, PCYT2, PDE10A, PDE4A, PDE4B, PDE4D, PDE4DIP, PDE7A, PDIK1L, PDK1, PDLIM3, PDLIM7, PDPR, PDXK, PEA15, PEAR1, PECAM1, PEDS1, PEDS1-UBE2V1,
PEG10, PELI3, PER2, PERP, PEX11B, PEX26, PEX5, PFKFB3, PFN2, PGAP1, PGAP4, PGP, PHAF1, PHB2, PHC2, PHC3, PHF21A, PHLDA1, PHLDB2, PHPT1, PHTF2, PI4K2A, PIAS4, PIDD1, PIGC,
PIGS, PIGY, PINK1, PIP4K2A, PIP4K2B, PKD1, PKMYT1, PLAGL2, PLAT, PLCD3, PLCG1, PLCXD1, PLEC, PLEKHA1, PLEKHA8, PLEKHB2, PLEKHO2, PLIN3, PLOD1, PLXNA1, PLXNA3, PLXNC1, PMP22, PNKD, PNPO,
PNRC1, POC1B-GALNT4, PODXL, POFUT1, POGLUT3, POLDIP3, POLE3, POLR1A, POLR1G, POLR2D, POLR2H, POLR2M, POLR3D, POM121, POMK, PON2, PPAN-P2RY11, PPARA, PPAT, PPHLN1, PPM1F, PPM1G, PPP1CB, PPP1R12C, PPP1R13B,
PPP1R15B, PPP1R3D, PPP2CA, PPP3R1, PPP4R3A, PPP4R3B, PPP6C, PPP6R3, PPRC1, PRCC, PRELID3B, PREPL, PREX1, PRKAB2, PRKCA, PRMT2IP, PROM2, PRPF38B, PRPF8, PRR13, PRRC1, PRRC2C, PRRT2, PRRX1, PRUNE1,
PRUNE2, PSD3, PSKH1, PSMD5, PSMD8, PSMF1, PSMG4, PTBP1, PTBP3, PTEN, PTGES, PTGES2, PTGFRN, PTGR3, PTMS, PTP4A1, PTPA, PTPN1, PTPRF, PTPRJ, PTPRK, PTPRN, PVR, PXN, PYGB,
PYGO2, PYURF, QKI, QSOX1, R3HDM4, RAB15, RAB2B, RAB35, RAB39A, RAB3B, RAB3D, RAB3GAP1, RAB5B, RAB6A, RAB6B, RAB8B, RABEP1, RAC1, RACGAP1, RAD1, RAD18, RAD23B, RAD9A, RAF1, RALGAPB,
RALGDS, RAN, RAPH1, RARG, RASD1, RASD2, RASL10B, RAVER1, RBBP9, RBM15, RBM17, RBM23, RBM28, RBM33, RBM38, RBM8A, RBPMS, RC3H2, RCAN2, RCC2, RCN3, RCOR3, RDX, REEP2, REL,
RELL1, REPIN1, RER1, RETREG3, REV3L, RFC1, RFC5, RFFL, RFLNB, RFWD3, RGL1, RGS4, RHBDD2, RHOB, RHOC, RHPN2, RIC8A, RICTOR, RIPK1, RLF, RMI2, RMND5B, RNF115, RNF126, RNF169,
RNF220, RNF40, RNMT, RNPEPL1, ROBO4, RPL15, RPL37, RPRD1A, RPRD2, RPS20, RPS23, RRAGC, RREB1, RRM2, RRP1B, RSL1D1, RTF1, RTN4, RUSC2, RXRA, RYR2, S100A16, S100PBP, SACK1D, SAE1,
SAMD4B, SAR1B, SBNO1, SCAF4, SCAMP4, SCARB2, SCD, SCFD1, SCN8A, SCNN1A, SDC3, SDC4, SDE2, SDHAF2, SDK2, SEC24C, SEC24D, SELENBP1, SELENOF, SELENOI, SEMA4C, SEMA6A, SENP5, SEPHS2, SEPTIN11,
SEPTIN5, SEPTIN8, SEPTIN9, SERBP1, SERF2, SERINC2, SERPINB9, SERPINE2, SERPINH1, SERTAD2, SERTAD3, SETD1B, SETD2, SETD5, SETD7, SEZ6L, SF1, SF3A2, SF3B3, SFXN1, SGMS2, SGPL1, SGTA, SH3BP2, SH3BP5L,
SH3GL1, SH3PXD2A, SH3TC2, SHC1, SHISA5, SHPK, SHTN1, SIK1, SIKE1, SIN3A, SIPA1L1, SIPA1L3, SIRT6, SKA2, SKP1, SLAMF6, SLC11A2, SLC12A2, SLC12A7, SLC12A9, SLC16A2, SLC16A9, SLC18B1, SLC19A2, SLC22A23,
SLC25A36, SLC25A37, SLC26A1, SLC26A6, SLC29A2, SLC29A4, SLC30A4, SLC35E2B, SLC35F2, SLC35F6, SLC38A1, SLC38A12, SLC38A7, SLC39A9, SLC41A3, SLC44A1, SLC45A3, SLC48A1, SLC6A17, SLC6A9, SLC75A1, SLC7A1, SLC7A11, SLC7A5, SLC7A6,
SLTM, SMAD2, SMAD3, SMAD7, SMAD9, SMAP2, SMARCD1, SMARCE1, SMG1, SMIM7, SMURF2, SNAP29, SNAPC3, SNCB, SNRNP48, SNRNP70, SNX12, SNX27, SNX3, SNX30, SNX6, SOAT1, SOD2, SORBS1, SORBS2,
SOX13, SOX5, SP1, SPATA33, SPC24, SPECC1L, SPOCK1, SPON1, SPOPL, SPPL3, SPRYD4, SPTBN2, SRCAP, SRCIN1, SREBF1, SREBF2, SRF, SRGAP3, SRPK1, SRPK2, SRRM1, SRRM2, SRRM4, SRSF3, SRSF4,
SRSF6, SS18, SSBP1, SSH1, SSH2, SSR1, SSR2, ST3GAL1, STAM, STARD4, STAT2, STAT3, STAT5B, STAT6, STC1, STC2, STIP1, STK17B, STK35, STK38, STK40, STMP1, STRADA, STX16, STX2,
STX3, STXBP5, SUCLA2, SUMF2, SUMO1, SUN1, SUPT16H, SVIL, SYN1, SYNGR2, SYNJ2, SYNJ2BP, SYNRG, SYPL1, SYT11, SYT5, SYVN1, SZRD1, TAB1, TADA2B, TAF11, TAF12, TAGLN2, TANC1, TAOK1,
TAOK2, TATDN2, TBC1D13, TBC1D16, TBC1D17, TBC1D24, TBC1D2B, TBC1D9B, TBL1X, TBL3, TBX2, TBX5, TCF12, TCF3, TCTA, TCTN3, TEAD1, TECPR2, TEPSIN, TES, TET3, TEX261, TFPI, TFRC, TGFBI,
TGFBR2, TGIF2, TGM2, THBS1, THEM6, THRA, THRB, THSD4, THY1, TICRR, TIE1, TIMM13, TIMP2, TIRAP, TLN1, TM9SF4, TMBIM6, TMCC2, TMCC3, TMED10, TMED4, TMEM120A, TMEM120B, TMEM127, TMEM129,
TMEM132A, TMEM170A, TMEM181, TMEM183A, TMEM184A, TMEM184B, TMEM201, TMEM214, TMEM245, TMEM248, TMEM250, TMEM259, TMEM33, TMEM41B, TMEM63B, TMEM94, TMEM9B, TMT1A, TMTC1, TMUB2, TMX4, TNFRSF10B, TNFRSF10D, TNFRSF12A, TNFSF9,
TNPO2, TNRC6A, TNRC6B, TOB2, TOLLIP, TOM1L2, TOMM40L, TOP1, TOP2A, TOR1A, TOR1AIP2, TOX4, TP53, TP53BP1, TP53I11, TP53INP1, TP53RK, TPD52L2, TPM2, TPM3, TRAF7, TRAM2, TRAPPC10, TRAPPC14, TRAPPC2,
TRIM13, TRIM14, TRIM25, TRIM62, TRIM65, TRIM8, TRIO, TRIOBP, TRMT2A, TRMT2B, TRMU, TRO, TROAP, TRPS1, TSC22D2, TSC22D3, TSGA13, TSHZ1, TSKU, TSPAN13, TSPAN14, TSPAN15, TSPAN18, TSPAN4, TSPAN9,
TSPYL1, TSPYL4, TSPYL5, TSR2, TSR3, TSTD2, TTBK2, TTC4, TTC5, TTC7A, TTL, TTLL12, TTLL4, TTYH2, TTYH3, TUBA1A, TUBA1B, TUBA1C, TUBG2, TUBGCP3, TULP4, TUSC3, TXLNG, TXNDC15, TXNDC5,
TXNIP, TYK2, TYRO3, UBA52, UBAP2L, UBE2A, UBE2C, UBE2J2, UBE2Q1, UBE2V1, UBE3C, UBN1, UBN2, UBTF, UCK1, UFM1, UHMK1, UHRF1, UNC119B, UNC45A, UNG, UNKL, UPF2, UQCR10, UQCR11,
UQCRB, URM1, USF3, USP2, USP22, USP31, USP42, USP49, VANGL1, VAT1, VEGFA, VEZF1, VGF, VGLL3, VHL, VIM, VMA12, VMA21, VPS33A, VPS36, VPS53, VRK3, VTA1, WASF2, WDFY2,
WDR1, WDR6, WDR89, WIPF2, WNK1, WNK2, WNT2B, WNT7B, WSB2, XBP1, XPO6, XPO7, XTBD1, YIPF4, YRDC, YTHDC1, YTHDF3, YWHAB, YWHAG, Z83844.1, ZBED6, ZBTB20, ZBTB24, ZBTB26, ZBTB34,
ZBTB37, ZBTB39, ZBTB5, ZBTB7A, ZBTB7B, ZC3H11A, ZC3HAV1L, ZCCHC14, ZCCHC2, ZCCHC24, ZDHHC16, ZDHHC18, ZDHHC5, ZDHHC9, ZER1, ZFHX2, ZFP36L1, ZFP36L2, ZFP91, ZFPL1, ZKSCAN1, ZMAT3, ZMIZ1, ZMIZ2, ZNF106,
ZNF142, ZNF17, ZNF207, ZNF275, ZNF276, ZNF280B, ZNF282, ZNF317, ZNF358, ZNF384, ZNF395, ZNF45, ZNF451, ZNF460, ZNF512B, ZNF513, ZNF518B, ZNF587, ZNF607, ZNF609, ZNF614, ZNF618, ZNF619, ZNF621, ZNF655,
ZNF664, ZNF70, ZNF704, ZNF768, ZNF780A, ZNF805, ZNF813, ZNF831, ZNF844, ZNF862, ZNF91, ZNHIT1, ZYG11B, ZYX

microRNA: hsa-miR-485-5p
